myofibrillar myopathy 5
Drosophila melanogaster, Alliance of Genome Resources disease annotations

A myofibrillar myopathy that has material basis in heterozygous mutation in the FLNC gene on chromosome 7q32.

Identifier: DOID:0080096
Synonyms: filamin C-related myofibrillar myopathy; filaminopathy; filaminopathy, autosomal dominant; MFM5; MFM, filamin C-related
Parent terms: is a autosomal dominant disease; is a myofibrillar myopathy
Evidence codes: IEA electronic annotation

Associated genes (1):
- cher (cheerio): implicated, CEA (P{TRiP.JF02077}unspecified) PMID:36066120; CEA (P{KK107518}unspecified) PMID:36066120 | implicated via orthology, IEA based on FLNC (Hsa), Flnc (Mmu)
